Compounds and their targets, DGIdb
Organism: Homo sapiens

DEUCRAVACITINIB: TYK2 (inhibitor, modulator, negative modulator; ChEMBL, GuideToPharmacology, TTD); JAK1 (modulator; GuideToPharmacology); BMPR2 (inhibitor; GuideToPharmacology)
ROPSACITINIB: TYK2 (inhibitor; ChEMBL, GuideToPharmacology, TTD); JAK1 (inhibitor; GuideToPharmacology); JAK2 (inhibitor; GuideToPharmacology)
ZASOCITINIB: TYK2 (inhibitor; GuideToPharmacology)
TYK2 INHIBITOR 14L: TYK2 (inhibitor; GuideToPharmacology); JAK2 (inhibitor; GuideToPharmacology)
GOLIDOCITINIB: TYK2 (inhibitor; GuideToPharmacology); JAK2 (inhibitor; GuideToPharmacology); JAK1 (inhibitor; GuideToPharmacology)
COMPOUND 29 [MOSLIN ET AL., 2017]: TYK2 (inhibitor; GuideToPharmacology); PDE4D (inhibitor; GuideToPharmacology)
TEGAFUR-GIMERACIL-OTERACIL POTASSIUM: TYMP (NCI)
TIPIRACIL HYDROCHLORIDE: TYMP (inhibitor; ChEMBL); SLC29A1 (PharmGKB)
DEOXYURIDINE MONOPHOSPHATE: TYMS (DTC)
THYMIDINE MONOPHOSPHATE: TYMS (DTC)
AMINOCAMPTOTHECIN: TYMS (NCI)
CARBOGEN: TYMS (NCI)
Plevitrexed (R)-isomer: TYMS (TTD)
IDETREXED: TYMS (TdgClinicalTrial)
ARFOLITIXORIN: TYMS (TdgClinicalTrial)
OSI-7904L: TYMS (TdgClinicalTrial)
NB-1011: TYMS (TdgClinicalTrial)
OSI-7904: TYMS (inhibitor; ChEMBL)
ALPHA-THUJAPLICIN: TYR (DTC)
DNA vaccine, Memorial Sloan-Kettering Cancer Center: TYR (TTD)
Aromatic hydrazine carboxyimidoamide derivative 3: TYR (TTD)
Benzimidazole derivative 3: TYR (TTD)
Benzimidazole derivative 4: TYR (TTD)
Benzoic acid linked peptide analog 5: TYR (TTD)
Beta-phenyl-alpha,beta-unsaturated carbonyl derivative 1: TYR (TTD)
Beta-phenyl-alpha,beta-unsaturated carbonyl derivative 11: TYR (TTD)
Beta-phenyl-alpha,beta-unsaturated carbonyl derivative 4: TYR (TTD)
Beta-phenyl-alpha,beta-unsaturated carbonyl derivative 9: TYR (TTD)
Cyclohexyl carbamate derivative 1: TYR (TTD)
Cyclohexyl carbamate derivative 3: TYR (TTD)
Cyclohexyl carbamate derivative 4: TYR (TTD)
Cyclohexyl carbamate derivative 5: TYR (TTD)
Cyclohexyl carbamate derivative 8: TYR (TTD)
Diamine derivative 2: TYR (TTD)
3-(phenoxymethyl) benzylamine derivative 2: TYR (TTD)
3-(phenoxymethyl) benzylamine derivative 4: TYR (TTD)
Dihydroxyfumaric acid derivative 1: TYR (TTD)
Monoamine derivative 5: TYR (TTD)
Nicotinyl hydroxamic acid derivative 1: TYR (TTD)
P-coumaric acid derivative 6: TYR (TTD)
